Transcription factor: MSGN1 (mesogenin 1)
Species: Homo sapiens
Database: ChEA3 tissue library, osteoblast
Content: genes co-expressed with the factor in samples of this tissue

Co-expressed genes (300):
SPANXD, OR4D11, ELSPBP1, OR10G1P, OR4A40P, OR52P2P, OR10J2P, AC005255.5, CLDN17, COX6CP12, DEFB133, MTCO2P8, MTCYBP27, NDUFA5P12, OR2T12, OR7G15P, OTOR, RP1-69B13.2, RP11-299H22.4, RP11-416K24.1, RP11-44F14.4, RP4-639J15.2, RP5-947P14.2, RPEP5, RPL7P54,
TRAJ9, TRAV7, VN1R76P, YPEL5P1, AP006288.1, KRTAP6-2, LA16C-13E4.3, RP1-273P12.1, RP11-552J9.11, BOLA2P1, RPL12P3, MTND4LP11, CTD-2139B15.1, RP11-864G5.8, OR10J8P, RP11-163O19.16, RP11-138H8.4, OR8K5, RP11-573M3.4, RP11-471G13.2, AC021021.1, IFNWP9, RP11-666O2.1, ZNF735, OR10T1P,
RP11-1152B5.1, KRTAP8-1, RP11-15J23.1, CD8B2, CEACAMP6, TRAV12-2, KRTAP13-1, RP11-524L6.4, RP11-293F5.8, OR4N5, ARHGEF15, HSD3BP1, AC010731.6, RP11-173M1.3, LCE3A, TRAV37, MTND6P7, RP11-708H21.1, RP11-655G22.2, NPPB, BNIP3P18, APOOP2, XXBAC-BPG32J3.22, FDCSP, OR51F1,
SPATA31D1, DNM1P38, AC007322.1, AC005307.3, ZFP64P1, TPRX2, RP11-756D7.1, RP11-629O1.4, SPOCK3, RP11-82H13.2, RP1-32I10.11, TAS2R62P, OR2G3, RP11-57A24.2, AC003973.1, RP11-114M1.3, CTC-295J13.3, MMD2, GAPDHP34, TFAP2D, SERTM2, DNTT, ATP5PFP1, AC090018.1, SLC31A1P1,
NANOGP4, NDFIP1P1, TNF, MTCYBP4, PTCHD3P2, POU3F4, RP11-432N13.2, RP11-451H23.1, KCNN3, NRG3, MRGPRX4, MTCO1P51, RP11-109P14.2, RP11-205M3.1, PPIAP1, RP11-420K14.9, RP11-338L22.3, RP11-505O17.1, DACH1, HSPE1P22, RP11-440J4.2, DUX4L9, MTND4P6, TGIF1P1, MEX3A,
MAGEA5P, RP11-591L14.2, NANOGP7, MTCYBP2, IGKV3D-20, ACR, YWHAZP8, NDRG4, ANHX, CCT7P2, RAD1P1, RNF225, CH17-38B12.4, RP11-392E22.9, FLYWCH1P1, AC006987.4, CACNG7, GGTLC5P, CTB-162E12.1, LGALS16, SDR16C5, NPHS2, AC012362.3, MTND6P4, AP000889.1,
RP11-255M6.1, TUBB3P2, STRA8, RP11-584P21.4, PWWP3B, MYL7, RP11-398A8.2, NELL2, EPHA6, FAM166AP10, RP11-402J6.3, CTA-268H5.9, RP11-166O4.4, LRFN1, FDPSP5, CACNG5, RP11-369G6.2, KRT8P5, MARCKSL1, RPL21P50, CPSF6, NPTX2, GABRQ, MRPL42P6, WNT8A,
CGN, RPS4XP19, RP11-8J23.1, RP11-72K17.1, GET1P1, RP11-169L17.5, MTND1P3, TFAP2C, MTATP6P15, RP11-756P10.7, NPSR1, RP11-665C16.8, AP000797.1, RP11-813P10.1, VTI1BP1, GS1-309P15.4, RP11-278L15.4, NOL4, RPL23AP20, CDK2AP2P2, MAGEA4, OR7E129P, GALNTL6, SETP9, AP000620.1,
CH507-145C22.2, RP11-344E13.1, SMARCA4, RP11-411B10.8, RP11-139E19.2, KCNJ4, TMEM108, ABCB10P3, CTB-180A7.8, RP11-564P9.1, IMPA1P1, ERLEC1P1, IGFBPL1, TMEM132B, PRM3, RP11-341D18.5, MAGEB17, EIF4A1P11, LYPD6, AC005237.2, HTR1A, RP5-862P8.2, AC006987.6, GLT1D1, NKAIN4,
PRDM13, RP13-77O11.11, CNBD1, VAT1L, RP11-597K23.1, AC024067.1, VANGL2, FOXD3, RP11-307I2.1, BIRC7, HSPD1P10, FBXL21P, SRRT, PHF21B, ELMOD1, BNIP3P38, RP11-19J5.1, C21orf58, CH17-140K24.8, SRP72P1, GHC-602D8.2, RP11-550C4.4, NKD1, CORO1A, ACTB,
IGF2BP1, SLC6A15, RP11-832N8.1, RP11-315D16.2, VASH2, GPC2, DYNLL1P7, AC114776.1, TSTD1, RP11-309P22.1, ILF3, MYCL, TCF3, RP11-352E6.2, TRGV3, AC005786.3, DSG4, CSN3, ZNF462, SMIM9, AC243734.1, RCC2P3, CRACD, RP11-438E8.2, RP11-746M1.2,
MGAT5B, ST8SIA4, RPL35P3, TRPC6P1, RP4-654H19.2, RP11-809N8.6, BRIP1, RP11-250H24.2, CRIP1P3, NES, ENTREP2, KPNB1, ZNF609, GNAZ, AC093106.4, VWDE, AD000091.3, SNX18P7, INCENP, CBX2, TMEM247, AC004066.2, POLE, AC010967.1, NUP153
